# GPRIN3

Organism: Homo sapiens
Source: miEAA, NPInter mature

microRNAs (15):
- hsa-miR-1244
- hsa-miR-1265
- hsa-miR-1285-3p
- hsa-miR-154-3p
- hsa-miR-16-2-3p
- hsa-miR-186-3p
- hsa-miR-195-3p
- hsa-miR-30a-3p
- hsa-miR-30b-3p
- hsa-miR-30c-1-3p
- hsa-miR-30d-3p
- hsa-miR-30e-3p
- hsa-miR-330-3p
- hsa-miR-548m
- hsa-miR-624-3p
